59M
Homo sapiens, Enrichr library DepMap WG CRISPR Screens Broad CellLines 2019

Set type: genes whose CRISPR knockout reduces the fitness of a cancer cell line
Resource: https://depmap.org/

Genes (305):
LSM10, SPDYE1, CBFB, MIMS1, KIFC1, NACC1, DPPA2, CENPP, SPTSSA, DNAJB1, NPIPA5, SLC71A1, FGFR1, TUSC2, MT2A, VPS45, GON4L, LARP4, MARCHF9, RAB18, USE1, EIF2AK4, USH1G, PIGB, GTF2F1,
NEK6, BORCS8, ELAVL1, OR4D9, KDSR, RPL26L1, BAK1, HS6ST1, PFDN4, PIGO, ITGAV, GTF2H2, RARRES2, LCMT1, ELP4, YJEFN3, HERC2, XYLT2, EXT2, MOGS, PIAS1, ACTL7A, CNPY2, DPM1, MSRB1,
PALB2, EAF1, DOLPP1, PGPEP1, SLC35B2, TMEM38A, PI4KB, AP1G2, MLX, ASNS, HOMER3, OR2A1, KIF20A, ESRRA, ZNF593, UPF3A, DNAJC19, MXRA7, IFNLR1, EFR3A, TEKT2, OGFOD1, ZC3H11A, PRSS50, AAAS,
PPME1, PRR22, PSMB10, ARPP19, EIF3J, GGT1, POLR1G, POTEC, TMEM127, GPR137, C19orf25, WDR83, ISYNA1, ITGB1, SCAF4, CRIPT, HCRTR1, MT1G, DPH1, DNAAF5, KHDRBS1, TYMS, MPI, SLC4A5, CNOT6,
TAPT1, ADAR, FIBP, PDCD6IP, VCPIP1, KIF2C, MT1A, SETD5, RFFL, TRIR, SIVA1, OST4, TAF13, HAO2, PXN, C18orf32, GPI, SLC16A5, DKK4, KMT2D, ALG6, VPS4A, H3-3B, SGPP1, SRD5A3,
SLX1A, TVP23C, SIGMAR1, ZBTB7A, IMPDH1, DCDC2B, GANAB, RNF25, BRAT1, GOLGA6L6, SMAGP, PGLS, ACTG1, TEPSIN, ILK, MRM2, TIPARP, CPAMD8, ACTR3, HSD11B1L, SOCS3, SPICE1, C11orf68, SLX9, OPA1,
DPPA5, DPH2, METTL23, DDN, PRAMEF17, SYT5, FAM91A1, P2RX4, TMEM82, CA5A, HNRNPA0, CLUH, WBP1L, RHEB, ARID3A, RBM4, ARMC6, RMND5A, NAA40, CERS3, VDAC3, LRRC59, TSLIG1, RHOA, GGNBP2,
LTBP3, UBE2C, PSAT1, IGF1R, FAM219A, RRAGA, RPL13A, DOCK6, ELL3, LRWD1, ZNHIT1, ADAT3, CCS, BTAF1, GNPNAT1, TRAPPC6B, MEX3A, NSMCE4A, ITPKA, SLC26A8, INO80B, ASB6, TMT1A, ACHE, RSAD1,
MBD3L2, TEX29, ARPC2, VPS72, PSPC1, PCDHA4, VPS37C, EIF4EBP1, CLK2, TRAPPC2L, MUS81, ALG8, RPIA, PARN, EPS8L3, UCHL5, DDA1, GPX2, SNRPA, CAND1, SRRD, TSSK6, PRKCSH, HNRNPA1L2, STT3A,
CSH2, FAM161B, RPL35A, NAIP, MT1H, RFC1, AHCYL1, VPS52, ELMO2, SLC9D1, COA5, ALDH18A1, CNP, TENT4B, EXTL2, SLC4A7, USP1, BICDL2, C16orf86, ADPRS, YAF2, PPIAL4D, ACTR5, GZMH, POLQ,
MICOS13, LENG1, AP3M2, EIPR1, ZNF506, ASF1B, H2BC18, GATAD2A, CS, NDST2, WDR48, TIAL1, UBE2S, KIF22, SLC25A25, SLC31A1, KIF18B, NFATC2IP, NCOA4, NBPF15, MAPRE1, TFPT, MCRS1, DDX19B, PSME2,
CCDC78, REX1BD, ACSL3, RAD1, RNASEH2A, RRAD, WRAP53, CDH15, GABPB1, OR4C46, COL17A1, MDC1, CCP110, NPIPB5, NSRP1, CD2BP2, SLC1A5, TACR1, SEC24A, EDEM2, TRAF2, CNOT11, OR3A3, ATMIN, SREK1,
SLC33A1, SNAP29, PEF1, CYFIP1, DIDO1
